GO term: adenosylhomocysteinase activity
Species: Candida albicans SC5314
Database: Gene Ontology annotations
Description: Catalysis of the reaction: S-adenosyl-L-homocysteine + H2O = adenosine + L-homocysteine.
Identifier: GO:0004013
Parent terms: is a hydrolase activity, acting on carbon-sulfur bonds
Aspect: molecular function
Evidence codes: IBA biological aspect of ancestor

Genes annotated directly (1):
- SAH1 (adenosylhomocysteinase): enables, IBA
